20368555-TS-1
Homo sapiens, Harmonizome dataset GeneSigDB Published Gene Signatures

Study: PMID:20368555
Link: http://genesigdb.org/genesigdb/signaturedetail.jsp?signatureId=20368555-TS-1
Set type: PubMedID
Association: gene-PubMedID associations by PubMedID of publication reporting gene signature
Measurement: association by data aggregation

Genes (837):
EMP2 DACH1 TENT4A RAI2 CCL13 DRC3 PSMG1 RPP40 NPEPPS CBFB GARS1 TPX2 ERBB3 MRE11 EML2 REEP5 ZNF587 BHLHE40 CDCA3 SLC16A5 CXCL10 FANCE YWHAQ ACE2 TCP1
TK1 DKC1 ALAD RHOB MIR106B EIF4B XPC PLEKHO1 MACIR FUT3 SLC22A5 SYT17 APBA2 CSTB FOXD1 SLC7A8 KIF15 SOX11 VGLL1 COTL1 TAP2 TBX3 SCNN1A NUSAP1 CERS2
BTN3A1 TP53BP2 MAGOH GPD1L MACROH2A2 ABHD14A MCM10 RIN3 GATAD1 ST14 FOS TRAK1 CFB IFIH1 OSBPL3 CEBPG GOLGB1 CYP2B6 EIF4E2 ABCA3 NARF MREG SLC24A1 TPSAB1 LRBA
NDUFA6 LIMA1 SLC44A4 GPC1 FOXA1 NISCH DYNC2H1 KIF16B CEP55 MCCC1 LMO4 PLCB4 ASF1A NMU BCL11A KIF2C PCNA DNAJC2 IVD TGOLN2 WBP1L TXNDC5 DAZAP2 XCL1 CTPS1
NCK2 CENPE ODC1 KLF5 P4HTM IVNS1ABP ZNF500 TDO2 LRP10 CDC123 SH3GLB2 TMEM9B DNAJC9 NUP205 PSME4 NDUFA9 ANG GREB1 ME1 PTGER3 SPG11 SEC63 SMURF2 YEATS2 CHAF1A
NPC1 COX7B MTMR9 FDPS APOBEC3B FRY GLMN TGFB3 CDK16 PAK1IP1 DPH2 PRKX GINS1 TAP1 RNASEH1 RFC2 UTP11 CDC25A IFRD1 FAM110B PIERCE1 TRPS1 PRKAB1 KIF18B SELENBP1
LRRC8B PML XBP1 SYBU IRAK1 RRP1B GLI3 GOLT1B PLAT KATNIP SCAMP1 EIF4EBP3 TUBB CCNB1 MARCO SOS1 ZNF264 TRIP13 MOAP1 NPRL2 NECTIN2 G6PC3 EBP LRIG1 KIF4A
EVA1B HHAT SLC19A2 ADIRF PDSS1 ATP5MF KCNN4 NME5 SERPINA5 ADGRB2 RHBDF1 S100A8 MKI67 MSL3 ACOT2 GSTM3 FAAH UTP14C ADAMDEC1 RRAGD LAMP3 SERPINA3 SLAMF8 CCNE1 WDR3
CENPF DNAJC16 PFKP CXCL11 POLD4 CSAD TUBA4A NMI RNASE4 NME3 PDXK PGR PELI1 ORAI3 RPP25 UBE2E3 TIMCC HJURP FAM114A2 CHAD CGRRF1 MAGED2 IGLV3-10 SNRPA1 PRR13
KCMF1 FANCA GALNT10 SYNC PRC1 RAD17 CCL18 HS2ST1 NEAT1 CDT1 DBF4 HCFC1R1 YES1 RTN2 SLC7A5 ASPM STAG3 CHST15 IFNG TNFRSF21 TOX4 SIAH2 PTPRT PUM3 TFF3
ITGB5 BBOX1 ATG14 TES SMOX RFWD3 MMP7 AURKB QDPR TRIT1 STMN1 CCT6A KLHL36 MELK KHSRP DUSP1 TFF1 CDC45 WDR25 FBP1 TTC28 INPP4B GZMB MAPRE2 IRX5
WARS1 CDK2AP1 CA12 VRK1 PSAT1 WDR19 PIMREG KRT16 ATP2C1 LAMB2 MPHOSPH6 GLT8D1 DNALI1 UBE2D1 NOVA1 SMCO4 PDHA1 ITPR3 RGS5 KCNK5 FBXL5 CENPN CAMLG IL32 ANP32B
FERRY3 STK32B ATF7IP DYSF ASB13 CCNA2 ENO1 GTPBP8 STX18 NFE2L3 ANP32E DEF8 ZCCHC24 CEBPB PPP1R14B RBM38 RBM5 SLC16A6 RAP2B WWP1 VPS39 KIFC1 SPTAN1 C3orf18 TSPAN31
GLS TMEM123 DONSON RCC1 WASF1 CTDSP1 TYMS TTLL7 NDUFS5 NKAIN1 TMSB15B STARD13 DCPH1 CHRD NAE1 ARFIP1 PABPC4 AKR7A3 PTPN22 TXNRD1 RBM47 ELOVL2 BTG3 PADI2 PREP
KXD1 HK3 SCUBE2 ZMYND10 RPH3AL RBM28 SCCPDH KIF20A CCND1 ABAT HEMK1 SH3BGRL ROGDI KIF11 TAF1D TROAP PLK4 PNPLA4 ACTR3 CXCR6 TACC3 CCNE2 ATP1B3 BBS1 SRPK1
PLCG2 NBR1 CYRIA PFDN2 PATJ DOCK1 RAD51 ARL1 SLC43A3 CDC20 BCAM TBC1D9 TPCN1 HSPB1 CASP8AP2 ADD1 MYO5C MIEF1 MCMBP JADE2 E2F3 DAPK1 ITPR1 RAD54L BUB1
BBOF1 MYB COX4I1 CISH EN1 PKP1 EGFL6 PSMC2 KAT6B BRIX1 LBR LSR KIAA0232 C4B GFRA1 RUNX1 TRIM23 SYTL2 MED13L DALRD3 GPR161 AGR2 KLHL24 FUT5 ZNF516
SRM CALCOCO1 MAST4 TCTN1 AMPD2 DSCC1 LYN TTLL4 NDUFAF4 RIPK4 TMEM132A NUP93 INTS13 DAPL1 FOXM1 CBR3 DNAJC12 TP53BP1 RETREG2 ARL3 STK17B SPDEF GNLY COG2 CXCL14
BBS4 CCNJ RHOD HPN COX5A SFT2D2 CHST11 AFF3 MYO10 IPCEF1 HMGCL RETREG3 CMPK1 EZH2 NAT1 RUFY1 CSRP2 WDR12 BUB1B PSMA4 MED27 HEXIM1 POLD1 KPNA2 AHNAK
FEN1 CARD10 IL1R2 LETMD1 DLG5 WFS1 CNOT9 QRSL1 PEX11A MINDY1 GATA3 MORC2 IGF1R HMGA1 RUNX3 BCL2L2 MICALL1 EFCAB14 NASP RETREG1 PHGDH NINJ1 NFKBIE EFHC1 SLC25A13
PTTG1 GLUL TMSB15A FUT8 HAUS7 GATAD2A STC2 HDAC2 CAP2 SIRPA P2RX4 RHBDF2 CDKN3 USP1 C1orf21 TEAD4 COQ4 IL6ST LRRC17 FMO5 PMP22 LRRC8D ORC6 LAMP5 LPIN1
RMND5B THSD4 KCNE4 SHQ1 EVL UGCG TLE3 PTP4A2 KCNG1 ZBTB35 SLC30A1 CXCL1 CTAG2 PRMT2IP FLOT1 MTHFD2 MZT2B CHAF1B CTSV EXO1 ECT2 ERBB4 TBC1D19 KCNK15 MIS18A
RABEP1 IGF2 ATP5MC2 ACOT9 GMPS SNX3 RAP2A DESI1 GMDS NHERF1 TESMIN TPBG RAD50 BCL2 DHCR7 TSPAN13 ATP5F1C PRF1 CELSR1 SKP1 TCEAL1 SEC14L2 TNS2 THTPA SALL2
C1GALT1 DBNDD2 TMEM115 SEL1L3 DNTTIP2 IFNAR2 KARS1 RRP1 PIGT BTG2 ATG5 ELOVL5 NF1 RARA KLHL7 ECHDC2 MCUR1 NFATC4 DCAF8 IQCK CIRBP DCPS IRS1 ENPP1 GART
ADCY1 HMGCS1 ZWILCH CFLAR AGTPBP1 CENPM DDX39A MAP3K12 LZTFL1 RAB17 PPIE BIRC5 SIRT3 ADCY9 PALM NOP56 SRD5A1 MAD2L1 CD7 FABP7 PAX6 BECN1 SNRPA COL4A5 ARHGEF9
MCM5 UCK2 CCNB2 TRIM8 DEK UBE3B TBC1D9B CYCS SKP2 RALGAPA1 IGFBP4 MAGOHB DLGAP5 GABBR2 SRSF6 TGFA MCM4 SLC39A6 RFC3 SEM1 PDE9A RPS7 FOLH1 CYB5A CST3
SINHCAF E2F1 ASPN NPDC1 AMD1 CTSC UPF3B KRT18 PDE4A LAG3 CDCA8 JRKL PLCH1 PRRG2 NUDT1 HSD17B8 PDZK1 RBKS KCTD3 AURKA OIP5 ASS1 BLM RAB5B FLNB
CBS APBB2 PLXNB1 ATXN2 KIF14 INAVA GMPR2 NT5C2 RBM15 FOXC1 TRMT11 SERINC3 SOD2 ELF5 CACNA1D ZPR1 NCAPH BMAL2 STIL MCCC2 NEK11 KLHDC2 FAM234B FANCI MZT2A
CSK PFDN5 LIMD2 ARHGEF4 DCAF11 ASAH1 SNORA11 CIB2 VAV3 MALL GBP1 RRM2 CHST2 MMP1 DCAF10 CDC25B MFAP3 H2AX MLPH CDC50B RFC4 SF3B3 EAPP GNL2 RIPK2
RASSF4 MCM7 POLI ARHGEF17 IKBKB GPSM2 GALNT3 CMC2 CCDC170 BID BTN3A3 ELOA NEBL GNG12 H4C3 SEMA3B DNA2 LRP8 SH2D2A ADCY6 ABLIM3 METRN DHRS1 MYBL2 UPP1
KDM4B PPIH NRIP1 CDKN2A FDX1 LMNB2 MAPT TOGARAM1 CELSR2 PLA2G7 ANKRA2 TCEAL4 SAT1 LAD1 DLX5 TMBIM6 STK38 GALNT6 CLEC7A BTF3 ANXA9 GTSE1 LDHB TTC39A TEX10
TMBIM4 TAF5 IFT88 SLC2A5 PUS3 MRAS EGLN2 SNU13 IDUA YBX1 SSH3 XPNPEP1 PTPN2 CKS2 SUOX ARL4C TUBGCP4 ZC3H14 BORA SIGIRR CDC7 POGZ AMFR MCM6 IGFBP2
CERS6 AKR7A2 NT5DC2 U2AF1 NDC80 PLK1 R3HDM1 PSMB2 MZF1 CTSF VPS35L CHCHD3 UQCRH HEBP2 SEMA3F IFT122 LTBP3 CLBA1 CLSTN2 MEIS3P2 CFAP69 RAD51AP1 IDO1 SYNCRIP ZC3H10
MPHOSPH10 TTK LMNB1 MEMO1 PROM1 NCAPG RARRES1 GAMT NCAPG2 CENPA KIAA0040 UBE2C
